Set: organic hydroxy compound transport
Species: Homo sapiens
Database: Harmonizome dataset GO Biological Process Annotations 2025
Description: The directed movement of an organic hydroxy compound (organic alcohol) into, out of or within a cell, or between cells, by means of some agent such as a transporter or pore. An organic hydroxy compound is an organic compound having at least one hydroxy group attached to a carbon atom. (Gene Ontology, GO_0015850)
Link: http://amigo.geneontology.org/amigo/term/GO:0015850
Set type: biological process
Association: gene-biological process associations from curated gene annotations
Measurement: association by literature curation

Genes (52):
- SLC22A2 (solute carrier family 22 member 2)
- SLC2A13 (solute carrier family 2 member 13)
- CEACAM1 (CEA cell adhesion molecule 1)
- ATP8B1 (ATPase phospholipid transporting 8B1)
- SLCO1B3 (solute carrier organic anion transporter family member 1B3)
- ABCC11 (ATP binding cassette subfamily C member 11)
- ABCG8 (ATP binding cassette subfamily G member 8)
- REPS1 (RALBP1 associated Eps domain containing 1)
- SLC27A5 (solute carrier family 27 member 5)
- SLCO1C1 (solute carrier organic anion transporter family member 1C1)
- SLC5A11 (solute carrier family 5 member 11)
- SLCO1B1 (solute carrier organic anion transporter family member 1B1)
- ABCD3 (ATP binding cassette subfamily D member 3)
- RBP4 (retinol binding protein 4)
- SLC44A1 (solute carrier family 44 member 1)
- SLC5A1 (solute carrier family 5 member 1)
- SLC22A3 (solute carrier family 22 member 3)
- SLC16A8 (solute carrier family 16 member 8)
- NR1H4 (nuclear receptor subfamily 1 group H member 4)
- ABCC4 (ATP binding cassette subfamily C member 4 (PEL blood group))
- GHRL (ghrelin and obestatin prepropeptide)
- SLCO2B1 (solute carrier organic anion transporter family member 2B1)
- SLC5A8 (solute carrier family 5 member 8)
- ABCG5 (ATP binding cassette subfamily G member 5)
- SLC10A2 (solute carrier family 10 member 2)
- SLC29A4 (solute carrier family 29 member 4)
- VAPA (VAMP associated protein A)
- SLC10A1 (solute carrier family 10 member 1)
- SLC44A2 (solute carrier family 44 member 2 (CTL2 blood group))
- AKR1C1 (aldo-keto reductase family 1 member C1)
- SLC10A4 (solute carrier family 10 member 4)
- SLC51B (SLC51 subunit beta)
- ABCC2 (ATP binding cassette subfamily C member 2)
- SLC51A (solute carrier family 51 member A)
- SLCO1A2 (solute carrier organic anion transporter family member 1A2)
- SLC5A3 (solute carrier family 5 member 3)
- STRA6 (signaling receptor and transporter of retinol STRA6)
- SLC19A3 (solute carrier family 19 member 3)
- SLC22A1 (solute carrier family 22 member 1)
- AKR1C4 (aldo-keto reductase family 1 member C4)
- SLCO1B3-SLCO1B7 (SLCO1B3-SLCO1B7 readthrough)
- SLC29A3 (solute carrier family 29 member 3)
- ABCC3 (ATP binding cassette subfamily C member 3)
- SLC10A6 (solute carrier family 10 member 6)
- SLC10A5 (solute carrier family 10 member 5)
- OSBP (oxysterol binding protein)
- SLC49A4 (solute carrier family 49 member 4)
- NPC1 (NPC intracellular cholesterol transporter 1)
- ABCB11 (ATP binding cassette subfamily B member 11)
- SLC19A2 (solute carrier family 19 member 2)
- NPC1L1 (NPC1 like intracellular cholesterol transporter 1)
- SLC10A3 (solute carrier family 10 member 3)
